negative regulation of G2/MI transition of meiotic cell cycle
Macaca mulatta, Gene Ontology annotations

Any signaling pathway that decreases or inhibits the activity of a cell cycle cyclin-dependent protein kinase to modulate the switch from G2 phase to MI phase of the meiotic cell cycle.

Identifier: GO:0110031
Parent terms: is a regulation of G2/MI transition of meiotic cell cycle; is a negative regulation of meiotic cell cycle phase transition; is a negative regulation of cell cycle G2/M phase transition
Regulates: negatively regulates G2/MI transition of meiotic cell cycle
Aspect: biological process
Evidence codes: IBA biological aspect of ancestor

Genes annotated directly (3):
- PDIK1L (PDLIM1 interacting kinase 1 like): involved in, IBA
- PKMYT1 (protein kinase, membrane associated tyrosine/threonine 1): involved in, IBA
- STK35 (serine/threonine kinase 35): involved in, IBA
